ClinVar Gene-Phenotype Associations
Organism: Homo sapiens
Source: Harmonizome
SNP-phenotype associations curated by ClinVar users from various sources

TNFRSF13B (Common variable immunodeficiency 2)
CTSD (Ceroid lipofuscinosis neuronal 10)
LTBP2 (Pseudoexfoliation glaucoma; OMIM mapping confirmed by DO. [SN]. (Human Disease Ontology, DOID_13641))
NLRP1 (Corneal intraepithelial dyskeratosis and ectodermal dysplasia)
PRDM16 (Dilated cardiomyopathy 1LL)
RHBDF2 (Howel-Evans syndrome)
MPO (Myeloperoxidase deficiency)
LIFR (Stuve-Wiedemann syndrome)
SERPINE1 (Plasminogen activator inhibitor type 1 deficiency)
APTX (Adult onset ataxia with oculomotor apraxia)
HJV (Hemochromatosis type 2A)
MTPAP (Ataxia, spastic, 4, autosomal recessive)
CUL4B (X-linked mental retardation with short stature, hypogonadism and abnormal gait)
NTF4 (Glaucoma 1, open angle, O)
DNAH5 (Ciliary dyskinesia, primary, 3)
GHR (Laron-type isolated somatotropin defect)
HEXA (Gm2-gangliosidosis, adult-onset)
PROC (Thrombophilia, hereditary, due to protein C deficiency, autosomal dominant)
ERCC8 (Cockayne syndrome type A)
LHFPL5 (Deafness, autosomal recessive 67)
SLC25A3 (Mitochondrial phosphate carrier deficiency)
FGF23 (Autosomal dominant hypophosphatemic rickets; Autosomal dominant hypophosphatemic rickets (ADHR) is a hereditary renal phosphate-wasting disorder characterized by hypophosphatemia, rickets and/or osteomalacia. (Orphanet Rare Disease Ontology, Orphanet_89937))
CXCR4 (Warts, hypogammaglobulinemia, infections, and myelokathexis)
BCOR (Oculofaciocardiodental syndrome)
UQCC2 (MITOCHONDRIAL COMPLEX III DEFICIENCY, NUCLEAR TYPE 7)
APC (Adenomatous polyposis coli:Gardner syndrome)
GDF3 (Microphthalmia, isolated, with coloboma 6)
TCTN3 (Orofacial-digital syndrome IV)
HPGD (Digital clubbing, isolated congenital)
FGF3 (Deafness with labyrinthine aplasia microtia and microdontia (LAMM))
